# Vitamin A and carotenoid metabolism

Organism: Homo sapiens
Source: Harmonizome dataset WikiPathways Pathways 2024
Set type: pathway
Association: protein-pathway associations from curated pathways
Measurement: association by literature curation

Genes (43):
- RARB (retinoic acid receptor beta)
- SULT1A1 (sulfotransferase family 1A member 1)
- RBP7 (retinol binding protein 7)
- RPE65 (retinoid isomerohydrolase RPE65)
- RETSAT (retinol saturase)
- RARG (retinoic acid receptor gamma)
- RARA (retinoic acid receptor alpha)
- NPC1L1 (NPC1 like intracellular cholesterol transporter 1)
- RBP2 (retinol binding protein 2)
- SULT2B1 (sulfotransferase family 2B member 1)
- ADH1A (alcohol dehydrogenase 1A (class I), alpha polypeptide)
- DGAT1 (diacylglycerol O-acyltransferase 1)
- RXRA (retinoid X receptor alpha)
- LRAT (lecithin retinol acyltransferase)
- ADH4 (alcohol dehydrogenase 4 (class II), pi polypeptide)
- DHRS3 (dehydrogenase/reductase 3)
- CYP26A1 (cytochrome P450 family 26 subfamily A member 1)
- RDH10 (retinol dehydrogenase 10)
- LPL (lipoprotein lipase)
- CYP2E1 (cytochrome P450 family 2 subfamily E member 1)
- ABCG5 (ATP binding cassette subfamily G member 5)
- MAPK1 (mitogen-activated protein kinase 1)
- ALDH1A3 (aldehyde dehydrogenase 1 family member A3)
- RDH12 (retinol dehydrogenase 12)
- CYP26B1 (cytochrome P450 family 26 subfamily B member 1)
- RXRB (retinoid X receptor beta)
- BCO1 (beta-carotene oxygenase 1)
- CD36 (CD36 molecule (CD36 blood group))
- ALDH1A2 (aldehyde dehydrogenase 1 family member A2)
- RDH8 (retinol dehydrogenase 8)
- CRABP1 (cellular retinoic acid binding protein 1)
- ALDH1A1 (aldehyde dehydrogenase 1 family member A1)
- CRABP2 (cellular retinoic acid binding protein 2)
- RXRG (retinoid X receptor gamma)
- RBP1 (retinol binding protein 1)
- RDH5 (retinol dehydrogenase 5)
- SDR16C5 (short chain dehydrogenase/reductase family 16C member 5)
- SCARB1 (scavenger receptor class B member 1)
- BCO2 (beta-carotene oxygenase 2)
- AWAT2 (acyl-CoA wax alcohol acyltransferase 2)
- RBP4 (retinol binding protein 4)
- RLBP1 (retinaldehyde binding protein 1)
- ABCG8 (ATP binding cassette subfamily G member 8)

Link: https://www.wikipathways.org/pathways/WP716.html
